Organism: Homo sapiens
Source: Harmonizome dataset PFOCR Pathway Figure Associations 2023
Set type: pathway

Genes (7):
GPD2, ACO1, MAL, ADH4, ENO1, ENO2, CIT

Gene set: PMC1327682__F3
Schematic overview of the Saccharomyces cerevisiae central carbon metabolism (Pathway Figure Optical Character Recognition, )
Study: PMC1327682
Link: https://pfocr.wikipathways.org/figures/PMC1327682__F3.html
